Organism: Mus musculus
Source: CellMarker 2.0
Tissue: Embryo
Condition: normal

Marker genes (3):
- Epcam (epithelial cell adhesion molecule): experiment (PMID 30787437)
- Grhl2 (grainyhead like transcription factor 2): experiment (PMID 30787437)
- Trp63 (transformation related protein 63): experiment (PMID 30787437)

Cell type: Epithelial cell, Embryo
Cell Ontology: CL:0000066
Papers: The single-cell transcriptional landscape of mammalian organogenesis. Nature 2019 (PMID 30787437)
